Transcription factor: ZNF540 (zinc finger protein 540)
Species: Homo sapiens
Database: ChEA3 tissue library, cervix
Content: genes co-expressed with the factor in samples of this tissue

Co-expressed genes (300):
PTPN7, ZNF726, ZNF439, CELP, OLA1P2, GNGT1, DYNC2LI1, RP11-1016B18.1, ZNF250, PADI4, POLN, HERC2P8, RP11-457M11.6, GFRAL, HERC2P5, AC098614.2, ZNF829, AC092933.4, MYL10, SKA2P1, COL9A1, UGT2A1, GDF5-AS1, LRRC37A5P, GP2,
KNG1, EXD1, CYCSP35, ZIM3, RP11-262D11.2, ZIC4, MYH13, ATP12A, AC126365.1, OR7E21P, SNX18P14, CH17-125A10.1, SPTSSB, RAC1P4, MCHR2, MYH4, LAMB4, RBMXP2, KRTAP5-4, RP1-140J1.4, AC068044.1, CCDC60, HNRNPABP1, KRT8P24, FAM197Y2,
KRT18P51, NBEAP1, NOTO, HNRNPA1P43, RP11-417N10.5, HAVCR1, PPIAP13, CTD-2349B8.1, LGALS14, RP11-805F19.4, FAM180A, RPS11P6, SLC39A5, GLYATL2, SNX18P12, DSCAM, ZNF432, LRRC43, NOXO1, ZNF487, INSL3, DMGDH, GFRA1, SUCLG2P4, NRROS,
RASL10A, CLCN3P1, SLC36A2, RAMP3, TEKT3, RPH3A, ZFP2, RGS11, GOLGA2P9, CTC-429P9.4, TLR7, COX18, ABCC13, PRORY, WFDC11, SHANK2, EEF1A1P5, RELN, CRCP, SLC30A8, AC138517.6, NRL, CCDC144NL, TUBA5P, CCDC28A-AS1,
TAF8, SUN3, TBXA2R, ZNF20, RP11-542C16.2, P2RX2, COL28A1, BDKRB1, TRIM61, PDE1B, RP11-553P9.1, RP11-756P10.3, TTLL10, SNX29P2, PCP4, LLNLF-173C4.1, DCC, C6orf141, BHMT, PMCHL2, RPL12P42, GPR4, XXBAC-BCX105G6.12, CEP112, KRT8P18,
RP11-153M7.3, AIRIM, GNRHR2, PPP1R14BP2, GUSBP5, SLC19A3, CLN8, RP11-74M13.4, DTWD2, CA5A, SMIM22, RP4-673D20.3, IQCN, AC004076.7, FREM2, RP11-302B13.1, C1orf50, ZNF677, TRIM69, SHH, LRRTM4, RSPH3, DEPDC4, ILKAP, KRT8P11,
CPAMD8, EPHA10, SULT2A1, DZANK1, AL354828.2, TMC1, RP13-198D9.4, SEPTIN14, AC074019.2, NAP1L1P1, BCAS4, ZNF101, OPA3, RP11-597D13.7, NSG1, LMX1B, NPM1P27, RP11-648O15.1, DNM1P46, RP11-229P13.2, RNF223, GTF2IRD2P1, CTB-134H23.3, TMEM86A, CFAP299,
RAB36, RP11-231P20.6, NPAP1P2, ZNF875, MSRA, TSPAN19, NLGN4Y, KCNJ16, SLC44A4, ATP1A4, GSTT4, TRUB2, FANCD2OS, IFT22, IPO5P1, AC145141.1, NOS2P3, AC006486.9, TNFSF14, SYT5, LRMDA, C2, TFF1, ARHGAP42P4, CDC5L,
HMGN2P3, AC027612.3, WDR93, MBD5, GAL3ST4, ILDR1, FBXL18, ZSWIM7, BCAS1, KANK3, ACSBG1, GTPBP10, RIMKLA, AC009237.8, SVIP, RP11-455G16.1, MRO, PLEKHB1, CTB-50L17.14, ZNF99, IL17RE, CATSPER2, FSD1, CTC-559E9.6, AC136289.1,
CLUL1, C10orf67, CRB3, KBTBD12, SRP72P2, GREB1, AMD1P4, POU5F1B, USP9Y, MAGEB10, ZNF461, TULP2, SSTR2, SULT2B1, GPR27, FHIT, CFAP107, IDI2, FTH1P2, AGXT, RP11-2I17.1, MTCO3P12, GRAMD4P3, LRTOMT, TBC1D22A,
CHRNA3, OTUD6A, ZNF83, CYP2B6, RP11-58E21.1, PKNOX1, KIAA0408, UGT1A1, BCAS3, TIPE3, CNTNAP2, PPM1D, TTPAL, WDR17, HOXC5, CCDC27, PLPPR3, RP11-274B21.12, ALOX12P2, GABPB2, LY6G5C, VSIG1, PCDHA9, BEST3, PLEKHM1P1,
LANCL2, DMC1, KCNG4, CCDC24, SLC17A7, CFAP91, CRIPTO, PPM1F, NEURL3, AP006285.1, AP006285.2, TBC1D27P, KCNMB2, RABEPK, ZNF321P, NPHP1, RPSAP46, AS3MT, TRPV1, KCNH6, CALM2P2, ZNF274, HMGB1P39, MTFMT, CXCR5
